Organism: Canis lupus familiaris
Source: Gene Ontology annotations
Aspect: biological process
Evidence codes: IEA electronic annotation

Genes annotated directly (2):
- BMP4 (bone morphogenetic protein 4): involved in, IEA
- TBX2 (T-box transcription factor 2): involved in, IEA

Further genes annotated to more specific terms (1):
CTSH

GO term: epithelial tube branching involved in lung morphogenesis
The process in which a highly ordered sequence of patterning events generates the branched epithelial tubes of the lung, consisting of reiterated combinations of bud outgrowth, elongation, and dichotomous subdivision of terminal units.
Identifier: GO:0060441
Synonyms: lung branching morphogenesis
Parent terms: is a branching morphogenesis of an epithelial tube; part of lung morphogenesis
Child terms with annotated genes: dichotomous subdivision of terminal units involved in lung branching (1)
